Organism: Arabidopsis thaliana
Source: Gene Ontology annotations
Aspect: biological process
Evidence codes: IBA biological aspect of ancestor; IDA direct assay; IEA electronic annotation; IMP mutant phenotype

Genes annotated directly (5):
- AT4G37210 (Tetratricopeptide repeat (TPR)-like superfamily protein): acts upstream of or within, IDA PMID:27402088
- FAS1: acts upstream of or within, IDA PMID:11163246 | involved in, IBA
- FAS2 (Transducin/WD40 repeat-like superfamily protein): acts upstream of or within, IDA PMID:11163246 | involved in, IBA
- FKBP53 (FK506 BINDING PROTEIN 53): acts upstream of or within, IMP PMID:20142844; IDA PMID:31807785
- HIRA (histone chaperone HIRA-like protein): acts upstream of or within, IMP PMID:25600486

Genes annotated directly: involved in, IEA (17):
AT1G06760, AT1G17520, AT1G54230, AT1G54240, AT1G54260, AT1G72740, AT2G30620, AT5G08780, HIS1-3, HMGA, HON4, HON5, NRP1, NRP2, TRB1, TRB2, TRB3

Genes annotated directly: involved in, IBA (10):
AT5G59690, AT4G37860, AT2G22720, AT1G07820, AT5G59970, AT1G07660, AT3G53730, HIS4, AT3G46320, AT3G45930

Genes annotated directly: involved in, IEA; IBA (4):
NAP1;2, NAP1;1, NAP1;3, NAP1;4

GO term: nucleosome assembly
The aggregation, arrangement and bonding together of a nucleosome, the beadlike structural units of eukaryotic chromatin composed of histones and DNA.
Identifier: GO:0006334
Synonyms: nucleosome modeling
Parent terms: is a nucleosome organization; is a protein-DNA complex assembly; part of chromatin organization
